Organism: Homo sapiens
Source: Enrichr library lncHUB lncRNA Co-Expression
Set type: genes whose expression correlates most with the named gene across public RNA-seq samples
Resource: https://amp.pharm.mssm.edu/lnchub/

Genes (100):
NAIP, GAB3, TSSK4, TAS2R60, NKTR, SPDYE9, C11orf21, TEX52, RAB37, MEFV, LINGO3, DNAH1, NPIPB3, GAPT, ZNF852, LRRC37A2, NPIPB9, HSH2D, SPDYE21, ITGA4, CD33, SIRPB2, SPDYE6, TMPPE, NPIPB5,
AGO4, TSPAN16, P2RX1, RASGRP4, ANKRD36, TEC, NUTM2G, ARL17B, RPA4, CFP, CLEC12B, NPIPB8, MNDA, NLRP3, ARL17A, SPDYE1, ATP8B4, TSPAN32, RASGRP2, C11orf65, FMNL1, NCKAP1L, SPDYE8, S100Z, CEACAM4,
PEAK3, BIN2, NPIPB2, MACROH2A1, ARRDC5, EVI2B, SPDYE3, LYL1, SPDYE5, DOCK2, PLCB2, TAS2R41, NPIPB6, EBLN2, WDFY2, SIRPD, IRAK3, TMEM71, CCDC200, SPDYE16, CLEC12A, CNTRL, ATG16L2, TNRC6B, SPDYE2,
MYO1F, ZNF66, TET2, GCNT7, NFE2, SPN, OCLM, HSPBAP1, ANKRD44, SPDYE2B, C6orf163, RSKR, LRRC37A, FAM186B, FAM229A, PRAM1, PARVG, LILRA1, ANKRD36B, BTBD18, POLG2, RGS18, ADGRE2, CSF3R, SLC35G6

Gene list: JARID2-AS1
